Organism: Arabidopsis thaliana
Source: Plant Cistrome DAP-seq (O'Malley et al. 2016)
Assay: DAP-seq on PCR-amplified, unmethylated leaf genomic DNA
Peaks: 9000
Target rule: peak summit from 1,000 bp upstream to 200 bp downstream of the gene start

Genes with a peak near their start (2972):
GTE7, NET4A, AT5G18540, PYL12, AT1G55625, AT2G23840, AT2G24560, AT4G10190, AT3G50030, MGT4, AT2G34970, AT1G09640, PIP2;5, AT5G59950, AT5G10340, ABCG12, AT5G45730, TROL, MYB49, SHS1, MAPR2, AT2G36130, AT3G08636, AT3G63340, PRK5,
GSTU6, AT2G47610, RIE1, EMB1789, PBC1, AT1G29290, AT3G24516, EDA3, AT5G65650, AT5G05240, AT4G02540, AT1G70650, AT3G04854, AAE1, NTMC2T5.1, AT3G02420, AT4G10130, AT5G37170, PERK7, AT2G36580, AP4.3A, PYD4, NAP57, SUN1, RAD9,
SIEL, VIM1, DEAR2, CYP76C2, AT5G64420, TRXF1, AT1G58235, AT1G49200, COL3, AT1G80940, AT2G20723, PAI2, AT1G77770, BSK9, RAP2.10, AT1G12411, BT3, AT1G55840, JAX1, AT1G71500, AT3G45443, AT3G23300, AT2G33260, TET3, SLK2,
GATA6, AT3G15240, SOL1, CIB1, AT5G51360, AT1G80130, AT1G55090, AT2G30300, NRP1, MCT2, THH1, NAC069, AT2G03310, ROF1, HSF1, AT4G19410, AT2G37780, AT3G60760, NG1, AT5G15060, AT4G12735, AT3G55940, KT1, AT1G51410, PUB9,
NRT1.7, AT3G14870, AT3G21945, PHS1, LCR68, TBL28, AT5G42320, AT1G79600, AT3G25060, AT4G23500, AT3G45965, SHN2, EGY2, AT1G11380, AT2G46915, AT4G34540, AT4G09060, AT2G08986, RAD52-2, emb1129, BIO1, TPR3, AT5G01881, AT4G16980, AT3G57480,
MOS2, AT4G39838, AT5G07970, AT4G22360, AT5G41850, AT5G61400, GPAT6, AT1G79030, RMR1, AT3G05810, AT5G43950, TRS120, AT1G73750, CAM5, AT2G25697, AtIPCS3, GRX480, AT5G46600, AT3G55430, AT1G65270, STOMAGEN, AT3G18250, AT2G16019, AT3G52680, AT5G58750,
AT5G63940, AT3G56740, AT2G23120, AT3G17130, AT1G45236, AT3G62990, CPK15, AT5G04267, AT1G08890, AT4G38090, AT2G42970, AT5G07030, AT5G05400, AT2G41231, LPP3, HVA22D, AT1G80540, MIR168b, AT3G44765, CRF3, AT3G15520, AT2G31010, NAC027, ACA4, AT5G47380,
AT3G51440, AT2G34050, AT5G21940, AT3G19920, AT1G67920, TOPP7, AT3G01560, AT3G21620, AT3G25640, TOM2A, GATL3, AT3G52480, AARE, AT3G61826, AT2G14289, CAC3, AT5G10730, PHT1;7, GLX2-5, CKL13, AT1G69430, OPR1, AT3G55020, AT2G14255, RAS1,
AT5G07770, AT3G48600, ABCG19, AT5G17150, BGLU8, MIR169n, BARD1, NDA2, AT1G31720, KEA1, PDIL1-5, AT5G59020, AT2G35859, AT3G57780, AT2G31990, NATA1, AT3G56260, CLE43, AT1G78760, AT1G33270, APG8A, MSR1, AT2G13960, MEF20, AT1G71865,
AT1G22065, PMT6, AT5G49610, AT4G26550, EMB93, FBP7, FBS4, AT4G13580, AT3G26235, AT4G30970, AT5G54855, NET1B, AT5G42825, PEX12, LCR75, AT2G46290, ATPUP13, PAP21, AT1G75670, AT4G39560, AT1G79160, SPDS3, TRM15, AT1G04560, AT1G13780,
AT3G02640, AT2G25950, AT2G23755, CDT1, XTH8, ABCG27, AT2G25625, AT5G15300, AT3G19470, AT2G21300, AGL71, CORI3, AT3G07750, AT3G08890, PRA1.B2, AT5G49530, MOL1, AT3G19560, AT4G20030, AT3G04140, AT1G64330, ATK1, AT3G56270, NIMIN-2, AT5G35460,
HTA12, AT1G52630, AT5G07310, AT5G18400, AT3G02740, AT4G17180, AT5G35180, AT3G05980, ELO3, SPS2, AT5G63820, HTB2, ABF1, AT3G57340, COB, CYSB, AT4G06744, CESA1, RABA3, AT5G63100, AT5G53500, AT4G32530, AT5G56730, UMAMIT44, AT4G39040,
AT5G14011, AT2G19630, AT3G50790, CLPS3, PDV1, AT4G10940, PSB29, AT2G02060, BLH4, IQD20, AT5G55400, AT4G29630, MEE31, AT1G68500, AT3G53402, AT1G19110, AT3G26930, MYC2, AT5G58030, QUA3, TBL19, AT1G24320, AT5G63830, AT3G61560, AT5G35870,
HAI3, MLO5, sks3, AT3G19630, AT2G41810, AT3G07200, PAD3, AT3G05905, SSI2, AT1G18440, ATGLR1.2, AT5G20160, AT3G04920, AT2G20635, AT3G27025, AT5G05985, AT1G04985, AT5G49320, AT2G23390, AT4G22265, EXPA12, AT2G16800, AT2G01010, MIR866, U2AF35B,
AT5G24200, AT4G27720, 4CL8, APK2B, AT2G03330, CSLD5, AT2G47830, AT2G46535, AT3G26950, CINV1, AT3G03580, AT1G71760, AT4G33370, AT4G24160, AT5G40310, SYTA, ERG28, RMA1, AT3G06070, AT2G22280, AT5G56040, AT5G25070, CMPG1, AT1G17630, GL2,
GG1, AT1G78230, AT3G06770, CER1, AT1G70050, AT5G22070, ARAD2, AT3G58795, FLS3, AT4G17430, ATPXG2, ALF4, AT5G66710, AT2G46550, AT1G73020, CSI1, MYB89, AT4G12240, PELPK2, TLP-3, SCL30, AT3G62988, AT5G59840, AT2G46200, WDR55,
UVI4, AT5G02580, AT2G45730, AT5G12270, AT1G66820, RTFL19, AT4G00467, AT2G37195, MUB5, AT1G32172, AT2G38690, AT3G51265, PRF5, cdc2cAt, AT1G20220, BZO1, AT1G52820, AT3G04890, UBC4, AT3G53820, AT5G09540, ATN1, AT3G61310, AT5G19880, RAP2.9,
AT4G34960, EDA11, AT1G04684, PIN5, AT2G38730, RHD1, AT3G21950, CER9, AT5G05180, LOX5, COP13, AT1G28680, DEP, LUP1, AT5G54067, PAP8, AT4G06534, MRLK, AT2G22900, AT1G05140, GDU6, LysoPL2, GIP1, AGP23, AT1G79170,
PBC2, PRA1.B6, KEA2, AT5G45910, AT5G08390, RABH1d, LGT5, PERK4, sks5, FAR1, CYCH;1, AT5G24990, AT5G08250, AT1G58007, MTO1, TAR1, AT2G01023, AT5G50423, AT3G49925, AT4G04990, KOM, AT3G50682, JAZ3, HPR3, Nek7,
AT1G16800, AT1G09483, AT3G49970, AT2G32350, GILP, AT1G18430, AT1G02550, AT5G55508, STP4, AT1G64490, MIR169m, AT2G40460, CKS, ABCI20, FLA15, AT4G11440, AT4G29690, NP2, NRAMP2, AT1G33170, DDB2, URO, AXS2, AT3G61420, AT3G45760,
AT4G04680, SUC9, AT2G24780, AT5G56070, AT1G57610, NRPD1A, AT1G68770, AT2G41800, AT1G16022, AT3G17712, AT4G07950, AT3G61755, AT4G21580, AT1G01210, AT2G25890, AT4G20210, AT1G44542, AT3G24150, AT4G17718, AT1G04200, AT3G28700, AT1G24290, ZYP1a, AT1G72160, AT3G49410,
ABCI16, AT4G19191, AT1G67280, AT3G58360, AT5G01670, TMT3, AT3G56120, AT5G40790, AT3G42148, SIS, AT4G11876, AT5G61050, AT1G27120, AT4G14530, CYP705A8, AT4G29310, AT1G67360, AT5G18500, AT1G68570, AT3G06778, AT4G26095, AT5G39940, AT3G19340, AT5G09975, AT3G41761,
MYB3R-5, MED9, AT4G24830, AT5G54531, UGT78D3, AT3G45800, AT4G10740, LTI30, NPX1, AT3G51110, AT5G51490, AT5G48460, MSH6, AT3G60080, XT2, CHL, AT1G22720, AT1G68700, CCD1, BETA-VPE, AT3G07870, AT1G18486, AT4G12731, AT3G03500, AT2G04480,
AT2G02030, AT1G10865, AT4G22753, ABO5, AT5G11230, AT1G03022, AT5G62510, AT2G36320, AT2G45460, AT1G72070, KNAT3, AT5G66060, AT3G32905, ZFP2, CPK32, AT5G55505, AT4G36660, AT1G48590, GH3.1, RSZ22, MSR2, AT1G01471, AT5G25850, AT5G22180, HBP5,
AT2G26050, AT3G22057, AT2G33705, MIR169k, ABCE2, DOF6, CPK4, AT4G17453, ROPGEF11, AT5G61997, AT2G40400, AT5G15581, AT2G35208, AT2G42320, AT4G38150, AT1G76590, AMK2, CRK12, NAKR2, NDL3, AT3G06170, AT2G31005, AT4G33070, GLE1, ATG8E,
TRM5, AT4G25550, CYSA, AT1G61750, AT1G16445, GSTF10, ABCG5, GalAK, AT4G16190, AT5G06700, AT2G43150, AT1G10800, AT2G33051, AT5G19485, SUT2, SLOMO, AT2G27310, AT4G13130, AT1G45010, AT3G28980, PYR4, AT3G61320, AT2G42425, AT2G42550, SKU5,
AT2G28130, AT5G57310, AT5G49920, AT2G38365, AT5G33280, RNS1, CNGC8, AT1G01930, AT1G02330, INH3, MFDX2, AT5G41950, AT5G17795, AT3G20850, EMB2219, SYP21, AT5G06165, AT3G09550, AT2G34585, AGD8, LAF1, AT2G16955, QUA1, ABCB16, AT5G27870,
BCA5, GSTT2, AT2G40860, COX6B, AT2G33420, ABCG41, AT5G13200, AT1G19530, CPSF30, AT5G11580, AT5G35510, AT1G12870, MPK12, AT4G30040, ACS10, KCS18, AT5G15910, AT5G25210, AT3G44800, AOP1, AT3G51500, MES4, PME38, IQD25, AT1G07901,
AT2G23400, LGT9, AT3G08810, AT2G25130, XTH13, AT1G46696, ROC3, AT5G61240, AT1G22410, AT1G80530, AT3G51220, AT4G19190, AT1G49140, AT5G61830, MGT2, AT2G05765, EDM2, AT4G13590, AT5G58100, CCD7, NF-YC1, PDF2.1, AT4G30780, AT1G10690, PAP9,
AT2G44130, AT2G34300, AT2G21080, AT5G34780, UGT85A5, HCA2, BGLU10, AT2G47850, AT5G13260, NUC-L2, sks4, AT3G15480, AT1G71940, AT1G74790, HSFA1D, AT1G01305, PLIM2b, AT5G39600, AT4G22380, LOG9, NUDX1, LEA14, cPT5, MEE26, AT4G32342,
AT5G24000, AT1G19500, IRT2, UBC19, AT3G48450, CS26, AT1G57730, AT1G03620, AT5G42200, AT1G11930, HOL2, BZO2H1, SEC15A, Hop2, AT1G21060, AT2G30990, ALG12, MIR390a, CYP708A3, AT2G03270, AT5G41500, AT2G05590, AT2G41470, AT2G34290, AT5G17830,
GH9C3, AT5G23900, AT1G71430, AT5G15750, AT5G28442, AT1G25370, AT1G56385, AT5G20890, AT3G10350, AT4G22410, AT1G50270, TUA6, AT5G15190, BGAL3, AT2G34380, PI4K GAMMA 1, AT1G66360, RHA1, PAT2, AT1G78450, AGL75, AT2G33855, ASA2, APO1, DIC3,
EMB1895, AT5G01780, AT3G22510, NEK6, AT4G23900, AT1G01940, BGLU17, AT2G04280, AT1G24600, PDF1.5, AT4G23730, AT2G01540, AT5G50360, AT5G26740, AT5G39370, GolS3, MYB56, AT5G22490, CP12-3, AT5G02540, AT1G04670, AT4G02420, AT3G60540, MPK4, AGL30,
PYL5, SRO3, AT1G15940, AT2G03370, AT4G01400, VDAC5, AT2G05580, emb1644, AT3G18362, MCCA, AT3G61720, AT3G53990, AUR2, TIFY7, GLIP6, AT1G74545, AT2G39870, AT1G78040, AT5G42060, AT4G26010, FRI, AT1G27210, AT5G10160, AT4G33380, PPT1,
AT2G41342, AT1G75460, SBP3, PP2-B6, RIP4, AT4G30240, PLP3a, DSPTP1, AT2G40770, AT2G40600, GK-1, AT1G56423, MCA1, AT1G70990, AT3G48550, ADS2, AT2G05500, PERK10, AT5G52420, FIP2, AT3G10440, AT3G26700, AT4G00980, AT2G01680, MEF9,
AT1G29540, AT2G24230, ACT7, AT5G40690, AT1G06330, AT4G13990, AT4G38410, bHLH093, AT2G21237, BZO2H3, AT1G71950, STY1, HMT-1, BIN2, AGL34, ZF14, APRL4, PAP25, AT1G71420, AT2G07687, AT4G09647, CDI, AT2G41710, SAUR27, AT5G18850,
AT5G38314, HCF107, AT5G11416, ARF18, TRZ1, AT1G48325, SDE5, AT5G65400, UTR1, SRS7, AT4G35725, AT3G03070, PUT5, AT3G55760, MORF3, AT2G03110, AT2G25737, AT5G07400, GCL1, ACS8, AT4G28405, OVA5, AT3G53294, AT4G38092, AT3G30841,
AT5G28690, CYP709B2, AT1G55365, MIR868, DRP5A, AT1G29660, GONST2, AT2G18193, TRM4, SNRK2.1, AT1G17620, ZWI, AT3G15940, AT1G23410, AT5G03810, AT4G30830, AT2G20780, AT5G66150, AT2G36571, ERD7, AT1G80060, AT3G58440, AT2G14285, AT5G19840, AT2G27430,
AT5G26260, PMZ, AT5G05550, AT1G27710, ERF9, AT2G34230, AT1G49390, AT4G09649, AT5G45360, AT4G11845, AT5G58000, AT5G21020, SMP1, AT2G31218, PHT3;1, AT1G31240, EMB1968, HVA22A, MORF1, AT1G50450, EHD1, AT3G55350, H2AXA, AT1G77680, AT4G00270,
ALPHA-SNAP2, ACD1-LIKE, LCR76, AT4G10112, AT4G09340, AT5G58005, AT2G20495, PIL6, RWA2, AT5G63130, AT1G69080, AT2G21690, CUC1, SCP2, PUM10, AT1G78530, AT2G18720, At1g78690p, EXLA2, ZAP1, KEU, RGS1, AT3G26080, AT2G22795, AT4G14300,
AKRP, AT4G35910, AT2G06420, AT3G60710, AT3G09505, SOB3, MEE25, AT4G08867, AT3G15630, NAC13, ATG8C, BGLU9, AT2G45780, CLE41, AT1G26590, AT4G36105, AT1G26650, AT1G16840, AT1G80500, AT4G35025, SAUR28, AT4G37550, XBAT33, UGT72B3, AT1G04380,
AT5G13030, GSTU23, AT5G24010, AT3G03240, AT5G45280, AT3G13800, AGL94, AT2G43440, ENODL14, AT5G04670, AT4G24170, AT3G13500, AT3G51750, AT5G53260, hemb2, BAM6, AT5G22820, PUB43, AT4G32350, SIP1, 3BETAHSD/D1, AT5G47300, AT4G31830, AT3G11280, SGT,
PYL7, AT5G02960, AT2G40200, AT1G49280, AT3G01810, CPR1, LBA1, AT5G65620, AT4G38405, AT5G11850, LPR1, SRF8, AT2G04080, AT1G06148, SERPIN1, AT1G28540, AT4G17760, AT4G37445, PHT1;8, AT2G40116, LCR9, sks15, FRS2, CYP83A1, AUG4,
TAF12, RPE, UMAMIT16-psi, LEA4-5, MAPKKK18, AT5G18310, PnsB2, AT2G27500, AT3G43580, AT1G43666, AT3G01490, AT2G41870, AT5G10120, AT3G18282, AT5G50020, ENODL19, NKS1, SCRL22, AT1G02380, CRT1b, AT2G27750, AT5G57510, AT2G19460, AT3G54085, AT1G51720,
AT3G41979, AT3G46050, AT4G31430, AT3G26590, AT3G61829, AT2G45700, AT2G16960, AT3G55840, PLA-I{beta]2, AT5G39410, KCO3, WVD2, AT4G18680, AT3G24530, AT3G51390, CEN2, AT5G01970, AT4G13615, AT5G38210, AT1G60380, AT1G80750, AT4G36245, AT5G03640, BGLU25, AT3G01430,
RANGAP1, AT4G01810, FLA18, AGP18, AT4G19140, NAC048, AT4G09560, GSTU10, AT5G61990, AT4G34480, AT3G19520, AT2G14070, MIR169l, RPA, AT4G30097, UBQ1, AT5G46874, AT1G32020, AT2G43235, P5CS2, AT5G41908, AT3G17920, AT3G53600, DRH1, AT5G18260,
AT4G10140, TOR, AT1G58590, AT1G16489, MYB25, AT3G21460, SPA2, AT3G09190, AT5G47550, AT5G55360, AT1G32290, ML4, AT3G25870, AT5G52975, HIRA, AT1G53039, AT5G38720, AT1G27200, AT1G23270, AT4G35730, SPL1, HVA22E, AT5G25360, AT2G27630, ADA2A,
CLPC1, WNK4, TOPP9, AT5G20950, AT2G36710, ATI2, AT4G27560, CLASP, AT4G10330, AT5G37480, ROL5, AT3G19500, AT5G62290, AT1G10090, AT5G43020, PRA1.B4, ETP1, AT1G21660, ACD32.1, ERF11, CB5-A, RLP33, PPa4, AT1G18770, ERD14,
AT1G62730, TAF11b, MSS1, AT3G18310, CAK1AT, AT4G23520, AT3G50337, PAB6, CAC2, EXO70H3, GLX1, AT5G52552, AT5G14050, AT5G18404, AT1G53010, RIC3, GATL2, AT5G65860, GSA1, FBA8, AT5G17540, NUDX26, AT5G06750, VTE5, CYP71B31,
AT5G12340, CWLP, AT5G17040, AT2G33410, AT4G21926, AT1G68270, TAG1, AT5G41940, AT4G14622, AT5G42570, AT3G30247, AT1G23300, AT5G42850, AT3G27570, ASHR2, AT4G17100, AT5G62660, PUB22, RCAR1, POLA3, AT3G50845, GER2, AT3G24640, AT3G18230, PELPK1,
AT2G45820, ATXR6, AT5G11225, AT3G14560, AT3G22421, AT5G43680, AT5G16210, ATECP31, AT3G12502, AT1G18490, AT1G76050, AT3G19970, PUB45, AT2G05812, AT5G11325, CPSF73-II, AT5G46025, AT2G42150, FRS9, AT5G61710, PMEPCRF, P1R3, AT1G62330, AT1G18415, OPT4,
AT1G74370, ROC5, PFI, AT3G16800, PHB4, AT1G26200, AT5G28550, APC6, AT5G18360, AT1G50954, AT1G79150, GSTF6, TUB6, ECR1, MIND, XT1, AT3G19680, AT2G47410, AT5G63170, GAUT13, AT3G11591, EMB2771, NodGS, AT1G53400, ckl4,
AT5G48655, AT3G53830, ABCF1, CRF4, PRHA, AT4G34220, AT2G19780, AT5G04090, OPT8, AT2G21480, AT3G18620, AT1G49475, AT3G26470, AT1G76185, AT5G38240, TMT2, SHY2, AT1G29270, AT2G10602, AT1G58170, AT5G14240, SNRK2.5, AT2G38030, BGLU3, AT3G45050,
AT1G19400, ANX2, AT5G16280, AT4G14490, AT5G55410, CYP96A5, AT4G03295, LCR69, AT2G23118, AT5G48020, DRT102, AT3G01950, MTM1, AT3G06035, emb2735, PRA1.A2, WIP3, AT3G43220, AT1G26100, UGT71B6, AT4G38401, AT4G20840, AT1G09310, AT3G06895, GOS12,
GTB1, AT1G45688, AT3G61750, PRA1.B1, AT1G20490, RIN2, AT4G20220, AT2G16990, AT1G68470, AT1G10747, AT3G29240, AT5G48750, AT4G09690, CDPK1, AT1G21480, AT5G41140, AT2G05920, AT3G52285, AT1G03020, AT4G04760, AT2G24945, AKR4C10, AT5G43120, AT3G51180, RAV1,
AT1G70150, AT5G43620, WRKY8, MIR172b, AT1G77780, AT3G51510, GH9A1, AT2G40280, AT2G33655, cycp3;1, AT5G28660, KNAT2, CRF8, CSY5, AT5G14540, AT1G23180, AT5G13830, AT4G30825, AT3G24542, AT1G06650, EXLA3, AT3G46540, AT1G05380, AT4G12290, VDAC4,
AT5G05190, LBD11, AT5G64230, EML3, AT1G27150, AT1G63310, AT1G61400, AT5G12930, UBP25, IDH-IV, AT3G03970, AT5G08200, EHD2, AT1G13350, AT5G16100, AT2G01020, AT1G79620, MES10, AT3G14220, AT1G11850, BAS, AT5G41450, GAUT1, AT3G01930, LACS9,
AT3G27600, AT1G64500, AT1G64580, AT2G34100, AT2G16750, SGT1B, AT2G44640, AT5G02615, AT2G17140, YUC7, AT1G67350, AT1G23610, VAB1, AT1G75870, AT5G19290, CNGC15, AT3G05510, AT2G24410, AT5G64320, AT1G71490, AT2G01021, SEN2, ADT1, AT4G28460, RTFL4,
ATSPO11-1, AT1G21010, AT3G44140, MIR777, AT5G47710, GH9C1, NUDX19, AT3G44950, AT5G27980, AT5G59305, AT4G24231, AT5G23920, AT1G32530, AT3G55140, AT4G11745, AT4G15120, AT5G14450, AT5G07960, AT2G43445, AT5G19025, ATHXK4, FLA17, AT1G76620, AT3G19274, AT3G53890,
GAMMA CA2, AT3G28450, AHP5, AT3G23760, PUB18, AT3G22070, AT5G28500, AT2G16592, AT3G58420, AT4G10270, AT5G11600, BUBR1, NF-YC7, ELC, SCAMP2, MENG, AT2G37585, AT1G77600, AT5G14680, AT1G15140, RGP2, MSH5, AT3G11180, AT5G53270, ECT6,
PUB19, AT2G17845, AT3G20360, AT3G61200, MTHFR2, AT4G16270, ASIL2, AT1G78480, G6PD5, AT3G28480, AT4G33060, AT4G17540, AT3G51270, AT5G54850, OMT1, AT5G61890, AT2G30680, BGLU7, AT1G12500, AT2G36145, PDE340, AT5G19030, PKp3, MPK20, AT3G50925,
NP3, 5PTASE11, AT3G54804, AT1G71850, PnsB1, AT1G63340, RAD23A, BSK10, AT3G44840, MYB65, IMPA-5, AT5G02021, AT1G73810, AT3G55680, BHLH92, AT4G03610, AT1G34047, MAF1, LSH2, AT5G40316, PAG1, AT3G03870, SK20, AT4G34265, MAPR4,
AT5G20225, AT1G72175, AT4G24550, AT3G42180, AT1G80290, TAF2, CB5-B, AT1G12000, ABCA2, CYP72A7, NDP1, AT4G16200, PP2CG1, SETH6, AT4G23760, AT5G37540, PTAC5, AT3G50651, AT3G19990, TCP17, AT5G62330, NTMC2T4, QUL1, FU, YLS5,
ATG18C, AT4G18520, AT3G14430, AT3G26130, AT1G10490, AT1G29670, AT3G25805, XTH6, AT2G47970, AT1G31150, AT1G57613, AT4G11040, AT5G47570, AT3G02750, AT2G29520, AT5G15260, PUX3, ATMAP4K ALPHA1, AT2G41475, GolS1, AT1G20280, AT3G54940, AT2G04865, AT1G29470, AT1G60525,
AT1G13390, MRH2, ACHT3, AT5G38730, NDF5, AT1G51840, AT1G66810, AT2G45161, AT1G26640, AT4G33865, AT1G75295, AT5G58530, AT2G37480, HUA2, AT3G09750, AT5G11810, AT5G46080, AT3G23770, AT1G50870, PDC3, MIR398a, AT1G54520, AT2G01720, ERD3, XXT5,
CLE14, AT3G04040, AT3G09310, GLP9, AT1G64760, AT5G66840, AT2G16020, AT5G10946, RLK902, AT3G17120, AT2G35480, AT3G60897, AT3G19540, AT4G03480, AT2G47890, AT4G08555, AT5G65290, AT5G05750, SFR2, AT5G57300, ALE2, NIC3, MIR824, AT4G02840, AT3G45680,
AT4G16100, AT3G13680, AT3G24490, AT4G21920, GLCAK, AT5G03660, AT5G22875, APE1, emb1692, AT5G08360, AT4G36010, NF-YB2, IMPA-2, TPI, AT3G53400, AT3G08640, AT2G05260, AT3G09030, CAT4, AT5G01595, AT2G43110, TIM50, CESA5, AT4G38810, AT3G50650,
AT5G19100, PSAT1, AT2G39415, AT2G41730, AT2G24545, GPDHC1, BAG2, HAL3A, AT5G26680, AT3G60070, AT4G27880, AT1G34580, PI-4KBETA2, AT3G04270, Phox1, AT3G49400, PDE247, AT3G58820, AT2G14520, CNGC10, GH9B7, GSL04, PGIP1, AT2G24681, TTN5,
AT3G01170, PUP14, GASA3, SCL8, AT5G11900, XIB, AT1G09820, HGPT, AT1G55950, AT5G24760, MYB3, ECT10, BGAL2, CPL1, AT3G11285, AT3G20390, AT1G68820, AT5G24340, AT5G35960, AGL65, LAS1, MIR416, AT5G09976, MIR166d, RHON1,
OFP4, AT1G02030, PLP3b, PME3, AT3G57540, AT1G53633, AT5G53080, LST8-1, AT1G55820, AT1G68250, AT3G14431, CYP96A4, AT5G25080, AT4G02310, AT2G24683, AT2G25735, AT5G18525, AT2G19260, AUL1, CYCB1;5, FAD6, AT1G45248, SWEET10, ATVPS33, AT3G10439,
AT5G61330, AIRP1, AT5G14890, RIBA2, AGT2, AT4G28920, TRM21, AT5G16010, LAX3, CNI1, RABG3c, AT2G34580, AT4G27840, BBX21, iqd2, AT1G63230, AT5G08090, AT3G18870, HAC5, AT2G38025, SYP61, AT1G75370, AT5G65880, CYP71B10, AT3G27865,
CK1, NFU4, AT2G36695, TIC, ATCHR12, AT1G52270, AT1G77010, AT4G09120, FLA16, AT4G15680, AT3G13910, AT5G49525, TBL16, AT4G08691, BOR5, AT1G07840, UCC3, BPM4, ECS1, AT3G13350, AT2G42270, C4H, AT2G46120, AT4G00160, FATB,
OEP7, AT1G12665, AT5G39365, AT1G68580, AT4G14290, ACR7, AT5G42250, HSP93-III, PDIL5-4, PTP1, PAPS3, Fes1C, AT3G19200, AT1G53210, AT5G14440, AT3G50860, TBL25, AUG2, RECQ4A, AT2G02835, EDA4, AT1G47265, AT3G45090, AT1G17670, AT5G54970,
SPPL5, AT1G09730, AT5G07570, ALMT9, ACA7, AT1G11100, AT2G25530, COR15A, AT1G16020, CHR1, AT4G12890, UBP6, SHM4, AT3G17720, GIK, RAB18, AT3G16780, AT1G58037, DOF2, ESE2, PPC4, SUVR4, AT5G07950, CCP2, AT4G18030,
GRF10, AT1G54890, AT2G21700, SUC7, AT5G14370, ALDH12A1, AT1G34220, AT1G12890, AT5G05300, NCED9, AT2G02023, AT5G16160, HKL3, AT5G23950, AT3G09405, AT4G34412, AT1G37162, AT2G15860, SEH1H, TBL24, AT4G01130, MEE27, AT1G65830, AT4G37022, AT1G28685,
AT4G21740, AT3G05130, AT3G30460, AT3G12950, CYCD3;1, AT3G30778, AT1G28250, SCL28, KIN2, AT5G51950, AT2G36570, AT2G37478, AGL58, GH9B8, LTP2, AT4G11270, AT1G67590, AGL14, AT2G26511, AGF1, AT4G34090, AT2G16660, CAX1, SULTR1;3, BGLU15,
AT4G07524, PRN, AT3G18170, AT2G26692, SLK1, ATK3, AT2G40780, IQD3, AT3G16350, AT3G32180, AT5G15740, AT1G14680, AT1G70000, EXPB1, AT2G21430, AT5G43520, AT4G23420, AT5G53710, AT1G60505, AT3G21900, AT2G01990, AT4G23030, WAG2, CRY2, AT3G32160,
AT1G01350, AT5G47290, AT1G54420, AT1G70270, AT1G72120, SYP111, AT2G31220, AT5G57830, AT3G01160, AT4G12650, AT4G31480, FLN1, NFU1, AT1G11785, TRP1, EMB3135, AT3G54625, AT1G06923, AT5G15140, AT4G31441, AT3G16840, AT1G22610, AT3G07010, AT1G23220, LARP6a,
RALF1, EXL7, AT1G78010, AT1G18265, BZIP25, cPT4, UBC13, AT1G16680, AT3G56590, AT3G61260, AHG1, BBX32, AT4G26040, AT1G28100, MPK19, U2.2, AT2G20835, AT2G05510, YSL6, Cpn60alpha2, AT5G15070, MYB99, UDG4, AT2G44630, NRPB9B,
AT3G22600, AT1G63830, COR47, AT1G76970, AT1G55630, AT1G18745, AT2G34060, AT2G24615, GH9B5, AT1G49032, AT1G19310, AT1G72110, RKP, NDL2, AT4G31760, AT4G34272, AT5G19740, AT3G17400, AT4G33930, NIMIN1, AT1G25320, AT1G80380, TBL2, AT5G23430, AT1G44414,
AT2G39710, AT2G38630, AT4G28811, AT5G17570, LCR58, AT4G21660, AT2G15345, AT5G23360, AT3G07025, CYP81F2, PGPS2, AT5G51420, ST2A, AT1G78060, AT3G16710, AT5G24580, AT5G04420, AT1G16850, AT3G24840, AT1G02540, UBP1A, AT2G43140, SUS2, AT5G38155, SBE2.2,
TCP11, AT1G79290, AT4G31470, AT5G01740, AT5G10110, POM1, XTH12, AT1G72880, AT1G53542, AT3G51940, AT2G22070, RSH3, AT1G27890, AT4G22350, EXPB3, AT3G15710, AT4G03298, AT1G31490, AT3G24510, AT1G33600, TOM6, AT1G11110, AT1G29720, AT1G48660, GT18,
AT2G27360, AT2G24360, APR1, AT3G09540, AT2G11462, AT5G57035, AT2G02780, SLT1, STR16, AT2G42975, RAP2.1, AT5G66420, TET14, AT3G10810, AT1G19710, AT4G25225, THO5, SRO5, NCRK, AT1G76728, ICR1, AT1G74350, AT2G37200, AT2G38870, AT3G24850,
CLC-D, DGAT3, RKL1, BSK7, AT4G07965, AT3G02250, DOT2, WIH1, EXLA1, AT5G37550, CXIP1, AT1G72170, AT4G28703, COR413-PM1, WCRKC1, GDI, HAT14, AT1G21790, AT4G35030, AT1G79300, AT4G08760, AT2G20784, AT1G26490, CRLK1, AT1G80245,
MED32, AT3G51915, AT5G40540, MCM9, AT1G75190, AT2G20830, AT1G30800, AT5G65990, AT1G13930, AT1G67365, AT1G16705, TBL41, AT1G72240, RHM1, AT3G62810, AT2G14846, GH9B18, AT4G33945, AT5G61820, GLC, AT3G56790, AT5G45920, EMB175, EHB1, ARGAH2,
AT5G05790, MHX, GulLO1, SVR1, AT4G33960, AT2G06500, IQD11, IRX15-L, MYB112, SKS6, AT1G60545, AT2G34224, AT5G39730, AT3G25990, AT5G09960, UMAMIT2, AT2G14460, AT2G40270, ACO1, AT4G19720, AT5G47700, AT3G01319, AT2G44060, WPP1, RBL3,
AT2G39600, OTLD1, AT2G39240, AT2G37810, AT1G53060, AT2G45710, AT5G37990, AT2G38010, COR413IM1, AT3G13175, AT1G04910, AT5G41460, AT1G18773, AT3G16530, AT2G37580, BGLU42, AT2G44410, PMM, ABCA8, AT5G61290, CNX2, AT1G77940, BTI3, AT2G43930, AT5G37070,
AT4G36090, AT5G03030, AT3G55920, AT3G07340, ATCSA-1, AT3G14890, HCD1, AT4G35820, SNRK2.3, AT3G24190, AT1G15170, AT5G55860, AT4G36510, SQP1, AT1G11125, PIA1, AT1G03350, TET2, AGL98, PREP2, DPBF2, AT5G56140, AT4G26005, AT4G02655, AT4G22165,
AT5G06755, AT2G32070, AT3G17080, AT3G55690, AT1G76020, EXPA16, AT3G51100, UBC12, AT3G18880, ATK2, CESA2, AT1G34110, AT1G67950, AT4G29400, MYB46, AT1G51090, ATP3, AT2G39670, XTH31, MTO3, AT1G19410, AT1G04430, AT3G60410, AT2G42170, AT1G77840,
AT1G10350, AT5G37840, AT3G27027, AGL15, MCM4, THIC, AT3G60320, AT2G43138, MGT7, SEP4, AT3G15180, LYK4, TLP2, AT4G14090, AT5G38340, AT3G13140, RAB1C, AT4G17420, ERD10, FEI2, emb2444, AT3G60730, AT1G77830, AT1G77880, MCM10,
AT2G03380, AT1G53345, TET13, SWEET1, AT1G20990, AT5G20580, MUR3, AT2G28625, AT1G78030, DL1C, PAO3, PP2-B11, EMB2730, NF-YA10, CBL2, TAF13, AT5G35930, ABCG32, Fh5, AT3G47800, UMAMIT26, AT3G13686, AT4G29360, AT4G22290, GRP9,
PAE2, MAPKKK14, ATX1, GUS2, SFGH, AT2G46520, RCI3, AT5G49435, CRK42, LSH9, CYCD7;1, AT1G75090, AT3G25716, AT5G53720, AT2G39865, AT2G41600, AT3G42550, PLC1, CLE13, AMR1, AIG2L, AT2G25355, AT5G66755, ABCB9, UNE9,
AT1G26250, AT1G11765, AT3G23420, AT1G32337, AT5G43410, NEK1, AT4G14330, PH1, AT3G48460, AT1G64610, AT4G24790, AT1G04171, CIP7, AAR3, AT1G32928, PERK15, SGT1A, AT4G14360, EDA30, CHX25, CAM4, RLK, AT4G33905, AT3G03890, MGP4,
PFD1, AT1G78560, AT5G23903, AT4G29390, AT1G03220, AT3G04780, AT2G42290, GAUT14, AT5G63690, CYP705A18, scpl48, ACR5, AT5G50040, GLR2.3, MIR166e, AT4G12680, LTI78, AT3G27120, LBD9, UBC3, AT4G05340, AT3G25210, AT4G21890, AT5G63370, AT1G14450,
AT4G16970, AT5G05310, AT1G16480, RLP26, ABR1, AT5G67610, AT3G62710, DEAR3, RLP32, AT1G75170, HFR1, AT2G21090, GBF2, AT1G76640, PK1, AT3G47540, AT2G36140, AT1G55040, ABCI19, ABCI15, AT1G75860, AT1G33330, AT3G25880, AT5G53100, GAUT9,
AT1G16520, AT4G16510, DPMS2, AT4G19670, AT5G24570, AT2G37140, AT2G36895, 3xHMG-box2, AT5G57960, CSN5B, AGL61, AT4G08330, AT5G14360, sks17, MRPL11, mtHsc70-1, TH9, DRB4, AT1G72720, OPR2, AT4G02370, AT3G48880, TCP20, PFD5, AT5G40830,
AT3G16850, AT1G63510, AT2G43850, Tudor2, PRP4, AT5G52550, AT5G42895, KEA4, SERAT1;1, AT5G22090, PTR1, AT5G05330, AGD6, AT1G65032, emb2742, AT3G15395, RABA1f, AT5G60990, UMAMIT43-psi, AT4G27510, NCED6, ABCG7, HDA9, CRK32, AT1G45207,
CYP71A19, AT1G10980, AT1G20460, SHI, AT5G10130, AT4G38260, TTG2, PTAC3, UBL5, AT4G08170, AIRP2, ARF16, SPL12, AT1G17350, AT2G17630, AT5G36160, MOT2, AT1G44085, AT1G22270, LHCB6, AT5G43420, AT1G26290, WRKY56, AT2G38152, AT1G78780,
AT3G17675, AT2G39360, AT1G15150, AT4G28550, PP2C5, AT2G43580, AT1G76380, AT1G19690, TBL23, AT5G15520, SPS2F, AT1G13608, AT5G14790, AT5G06790, OPS, AT4G10030, CYP71B8, LIP1, AT1G75891, AT4G39170, GBF3, AT3G50850, AT3G23160, AT5G04170, TBL42,
GAUT15, SK4, AT3G15670, SYP32, AT5G59130, AT4G39810, AT5G39493, AT1G80630, MIR157c, OASC, AT5G28060, AT1G06000, AT2G16005, AT4G19890, AT3G03280, IGPD, AT4G29440, AT2G33850, AT2G28720, AT1G69790, PSBQA, AT5G03100, AT1G15165, SNL4, P58IPK,
AT1G15825, AT3G44970, AT1G36150, AGL67, AT1G53340, AT3G55290, AT3G02900, DGK1, SPHK2, LSM8, MES9, AT3G02645, AT1G24420, RTNLB13, AT3G59052, AT1G28070, AT3G57470, AT4G31460, AAPT1, AT5G41620, MDP40, PFK2, AT1G75180, AT3G43280, AT3G61827,
AT1G54610, AT5G04160, LEA18, AT4G03460, AT3G44280, AT1G15830, AT1G53200, AT3G49115, PRA8, AT5G56940, HK3, LRS1, AT5G65480, ISA3, EMB2745, AT5G61412, AT5G62340, AT1G28570, AT3G15290, FLN2, AT4G14500, AT3G55420, AT3G55930, AT5G54720, AT3G29630,
AT2G27830, NAP5, AT1G26500, AT3G13690, AT4G25707, DGR1, CEV1, ZCF61, MYB3R-3, BGLU1, AT1G80580, AT2G25964, ACBP4, KIN1, AT3G05670, AT4G36945, AT2G01422, AT1G20132, AT1G68568, DBP1, AT1G23250, AT2G40480, AT2G43450, AT2G42835, AT5G35200,
AT2G13450, CYP706A1, ENODL1, AT2G14860, AT1G08005, AT1G06010, AT1G11560, AT1G78070, AT1G28610, AT4G14096, AT5G59385, AT2G34910, AT2G21187, AT3G06150, COX17, AGP17, AT3G19370, AT3G02270, RAP2.6, AT2G29654, ATB' GAMMA, AT5G57970, SD1-29, AT5G59450, RALFL24,
AT4G18530, AT3G45040, AT2G40233, AT5G13210, AT1G74410, AT1G19960, RPS28, AT5G67455, AT4G24975, UBP7, AT2G05995, RSW3, AT3G25840, AT1G23560, J3, CAC1, PRS3, AT3G18680, NEK3, AT2G34530, GSTU20, AT1G28530, AT3G49230, TEX1, AT3G61010,
AT1G10657, AT3G07000, AT2G21180, AT4G28930, AT1G20270, HCF152, AT3G29797, AT3G13594, AT3G09980, MYB64, CCR1, AT5G44820, RHS12, AT5G16200, AT1G07728, AT1G14590, PEX11D, AAO3, AFH1, HSFB2A, 3xHMG-box1, WRKY15, HSFA9, FPF1, AT5G02450,
AT3G06160, VHA-A1, ABCB15, SNOR108, AT1G16870, AT2G27790, AT3G62620, AT5G55855, AAE12, GALS1, AT1G52100, AT1G32470, CAK4, PMP, AT1G65342, STP6, PIP1;4, AT1G21470, CIPK18, AT1G08165, AT4G26940, AT1G27170, SCO3, ChiC, AT4G30650,
AT2G39420, AT5G36900, AACT1, ABCI21, NRS/ER, AT5G55330, MCM2, TRFL5, AT1G23074, FLA13, AT1G71828, PIRL8, AT3G14820, AT1G18760, AT1G29041, AT5G59240, AT5G34829, AT2G35830, AT1G49750, AT1G34630, WEB1, AT2G41178, AT3G13840, MAGO, AT3G58280,
AT3G32896, AT2G20940, AT2G47844, AT1G11550, AT2G37020, AT4G13110, SVL4, AT2G22420, AT5G50990, ARIA, AT3G07940, VPS46.2, EXPA13, AT3G23660, AT4G14320, AT5G15040, AT1G71410, AT4G16500, AT5G18220, bZIP5, PPT2, AT4G01700, AT5G41470, SPPL4, AT1G33265,
LHT2, AT1G12380, AT1G02305, AT1G29030, AT3G44798, AT1G11608, MIR156b, ATGRIP, AT3G22620, ARA-2, MEI1, GRP20, AT4G24820, AT4G36840, UNE2, AT1G63820, AT5G05570, AT3G09870, GAUT11, AT1G79660, AT5G49138, AT3G43290, AT1G06640, AT2G35470, USP,
LCR72, ICK1, RAD23B, S1P, AT1G69190, AT1G20823, AT2G14045, AT4G15820, GLX2-1, AT2G42520, AT5G66810, AT3G53170, AT5G50290, AT3G06640, MEK1, MES6, AT4G34415, NAGS1, CGR3, GATA11, RACK1C_AT, TOP3A, WRKY75, PAO5, MTR4,
MIR156d, ABCB1, AT3G56670, AT3G03980, CYP96A3, AT3G58450, AT3G17430, AT3G01325, AT4G01000, IAA5, AT4G01703, AT4G36052, AT4G39520, AT1G54670, AT3G15251, AT3G20710, AT2G44340, AT3G02880, AT4G39952, MTHFR1, AT3G52105, IAA15, AT1G25400, NAD-ME2, AT1G67820,
VIP2, XTH20, TPPI, AT2G33690, ERL2, AT1G08870, scpl50, AT1G22890, AT1G16100, AN, AT4G25660, AT3G61540, AT1G32950, AT5G55220, ACR11, AT4G31875, AT1G62333, AT3G24780, AT2G37820, AT5G51960, BRCC36A, HYR1, GH9B1, LCR31, AT4G34300,
AT2G43137, TAS3b, AT3G05170, DGK7, AT2G37980, OEP16-1, AT3G15548, AT2G44210, AT5G49370, AT1G22730, AT1G28650, FUT8, AT1G11640, AT5G11570, VDAC2, PRA1.G1, AT5G49280, AT5G49215, VEP1, AT5G59760, AT2G21130, AT2G14288, AT1G63730, GlcNAc1pUT1, ERD1,
FDM3, AT5G58740, GRF4, PORB, AT4G11230, NPC5, PLA2-BETA, AT2G29620, AT1G66480, CCP1, AT1G21050, AT1G01230, AT3G13310, AT1G80930, AT1G26270, AT2G40130, AT3G42150, AT4G17260, OHP2, AT5G35160, SDG20, VFB1, AT3G57570, AT4G08345, AT5G39090,
NAC058, AT3G05400, AT5G37470, AT3G56600, AT5G56075, AT4G31030, AT1G05860, AT5G41180, CLE16, AT3G15570, AT3G03852, ATS9, AT5G17460, AT3G41768, AT3G52470, AT1G20530, GLY3, AT1G53760, AT4G32000, AT1G22470, AT3G17640, AT3G11890, OZS1, AT2G14000, AT3G01572,
MLP328, AT5G12100, AT4G01410, RHA3A, CAT5, AT4G26480, PAD2, SAP7, MIS12, AT1G05740, AT5G64480, MORF6, AT3G54910, AT1G15590, AT3G18670, AT4G32272, AT5G49110, NAC075, AT5G63410, RD2, AT1G11820, ADK1, AT1G72510, MES3, AT5G59945,
AT2G46930, RIC2, AT4G30100, AT3G16680, AT3G24080, AT3G23090, AT2G41610, AT2G35120, CEL5, AT4G30975, DPA4, CYP86A8, AT2G42300, AT1G76740, TRX5, AT4G00985, AT1G12440, CcdA, RABH1a, AT5G06440, Tic20-II, AT3G24517, AT5G35100, AT5G41265, AT1G29530,
GATA7, AT2G33550, NF-YB3, AT2G44830, AGL24, AT2G18210, FBW2, CDC48C, AT3G41762, AT1G59550, AT1G79190, AT5G02815, ATA20, AT3G20720, AT1G75710, AT1G63520, AT4G14620, AT1G80640, GATA12, AT3G06145, HSFA3, SDH1-1

Regulon: AT3G60490 binding targets
Family: AP2EREBP
Product: Integrase-type DNA-binding superfamily protein
GEO sample: GSM1925029
